Organism: Homo sapiens
Source: Enrichr library Virus-Host PPI P-HIPSTer 2020
Set type: human proteins that interact, or are predicted to interact, with a virus or viral protein
Resource: http://phipster.org/

Genes (13):
BAG3, BRCA1, GRB2, ITGA4, SFN, SRC, STAT1, YWHAB, YWHAE, YWHAG, YWHAH, YWHAQ, YWHAZ

Set: Human papillomavirus 148 E6 (gene: E6)
